Organism: Homo sapiens
Source: Enrichr library Rummagene transcription factors
Set type: gene sets mined from supplementary tables of open-access papers
Resource: https://rummagene.com/

Genes (41):
SORD, NOP56, WDR74, TFB2M, MPHOSPH10, NPM1, LAS1L, MCM4, RCL1, SUPV3L1, NOC4L, RABEPK, WDR43, PHB1, BYSL, PPAN-P2RY11, TCOF1, PRMT3, NOLC1, TMEM97, DDX18, AIMP2, CDK4, EXOSC5, NOP16,
DCTPP1, PA2G4, CBX3, PPAN, GNL3, UTP20, SLC19A1, MRTO4, FASTKD4, PUS1, FARSA, NDUFAF4, IMP4, PLK1, RRP9, NIP7

Set: PMC9279158-41588 2022 1100 MOESM3 ESM.xlsx-Supplementary Table 2-HALLMARK MYC TARGETS V2 MYC
Study: PMC9279158
